Organism: Rattus norvegicus
Source: miEAA, GO Annotations indirect mature

microRNAs (3):
- rno-miR-378a-3p
- rno-miR-1-3p
- rno-miR-378a-5p

microRNA set: maintenance of protein localization in endoplasmic reticulum (GO:0035437)
